# PD217704

Organism: Homo sapiens
Source: Probes & Drugs

Targets (22):
- DYRK1B (dual specificity tyrosine phosphorylation regulated kinase 1B): biochemical pActivity 6.1
- CLK4 (CDC like kinase 4): biochemical pActivity 6.0
- CDK8 (cyclin dependent kinase 8): biochemical pActivity 5.5
- DYRK3 (dual specificity tyrosine phosphorylation regulated kinase 3): biochemical pActivity 5.4
- AURKB (aurora kinase B): biochemical pActivity 4.8
- IRAK1 (interleukin 1 receptor associated kinase 1): biochemical pActivity 5.2
- KDR (kinase insert domain receptor): biochemical pActivity 4.9
- GRK5 (G protein-coupled receptor kinase 5): biochemical pActivity 4.3
- MAP4K4 (mitogen-activated protein kinase kinase kinase kinase 4): biochemical pActivity 4.6
- MAPK14 (mitogen-activated protein kinase 14): biochemical pActivity 4.4
- LRRK2 (leucine rich repeat kinase 2): biochemical pActivity 5.1
- NEK4 (NIMA related kinase 4): biochemical pActivity 5.7
- EGFR (epidermal growth factor receptor): biochemical pActivity 7.3; cellular pActivity 6.08
- LTK (leukocyte receptor tyrosine kinase): biochemical pActivity 4.9
- CDK7 (cyclin dependent kinase 7): biochemical pActivity 4.2
- LIMK1 (LIM domain kinase 1): biochemical pActivity 4.6
- TNK2 (tyrosine kinase non receptor 2): biochemical pActivity 4.7
- ABCG2 (ATP binding cassette subfamily G member 2 (JR blood group)): cellular pActivity 6.19
- MAPK8 (mitogen-activated protein kinase 8): biochemical pActivity 4.3
- DYRK1A (dual specificity tyrosine phosphorylation regulated kinase 1A): biochemical pActivity 6.0
- PDGFRA (platelet derived growth factor receptor alpha): biochemical pActivity 4.3
- ACVR1 (activin A receptor type 1): biochemical pActivity 5.0
